tyrosine phosphorylation of STAT protein (GO:0007260)
Homo sapiens, miEAA, GO Annotations indirect mature

microRNAs (153):
hsa-miR-101-3p, hsa-miR-106b-5p, hsa-miR-107, hsa-miR-1228-3p, hsa-miR-1247-3p, hsa-miR-125a-5p, hsa-miR-125b-5p, hsa-miR-1262, hsa-miR-1273h-5p, hsa-miR-1277-5p, hsa-miR-128-3p, hsa-miR-1306-5p, hsa-miR-135a-5p, hsa-miR-149-3p, hsa-miR-15b-5p, hsa-miR-16-5p, hsa-miR-17-5p, hsa-miR-1827, hsa-miR-190a-3p, hsa-miR-191-3p, hsa-miR-1910-3p, hsa-miR-192-5p, hsa-miR-195-5p, hsa-miR-198, hsa-miR-204-5p,
hsa-miR-208a-3p, hsa-miR-208b-3p, hsa-miR-20a-5p, hsa-miR-20b-5p, hsa-miR-215-5p, hsa-miR-216a-5p, hsa-miR-218-1-3p, hsa-miR-2276-5p, hsa-miR-23b-3p, hsa-miR-2467-3p, hsa-miR-26a-2-3p, hsa-miR-26a-5p, hsa-miR-29b-1-5p, hsa-miR-30a-5p, hsa-miR-30b-3p, hsa-miR-30b-5p, hsa-miR-30c-1-3p, hsa-miR-30c-2-3p, hsa-miR-30c-5p, hsa-miR-30d-5p, hsa-miR-30e-5p, hsa-miR-335-5p, hsa-miR-33a-5p, hsa-miR-33b-5p, hsa-miR-34b-3p,
hsa-miR-3614-5p, hsa-miR-3620-3p, hsa-miR-3658, hsa-miR-3675-3p, hsa-miR-3680-3p, hsa-miR-3689a-3p, hsa-miR-3689b-3p, hsa-miR-3689c, hsa-miR-3692-5p, hsa-miR-373-3p, hsa-miR-375-3p, hsa-miR-377-3p, hsa-miR-377-5p, hsa-miR-3926, hsa-miR-3929, hsa-miR-4252, hsa-miR-4257, hsa-miR-4292, hsa-miR-4326, hsa-miR-4469, hsa-miR-4470, hsa-miR-4478, hsa-miR-450b-5p, hsa-miR-454-5p, hsa-miR-455-3p,
hsa-miR-4635, hsa-miR-4649-3p, hsa-miR-4686, hsa-miR-4691-5p, hsa-miR-4701-3p, hsa-miR-4722-5p, hsa-miR-4728-5p, hsa-miR-4740-3p, hsa-miR-4793-3p, hsa-miR-485-5p, hsa-miR-495-3p, hsa-miR-499a-5p, hsa-miR-5011-5p, hsa-miR-504-5p, hsa-miR-507, hsa-miR-519d-3p, hsa-miR-542-3p, hsa-miR-548as-3p, hsa-miR-548s, hsa-miR-555, hsa-miR-557, hsa-miR-5585-3p, hsa-miR-5587-5p, hsa-miR-568, hsa-miR-5688,
hsa-miR-5692a, hsa-miR-582-3p, hsa-miR-6071, hsa-miR-6086, hsa-miR-622, hsa-miR-642a-5p, hsa-miR-6499-3p, hsa-miR-6500-3p, hsa-miR-6507-5p, hsa-miR-6511a-5p, hsa-miR-6512-3p, hsa-miR-6516-5p, hsa-miR-652-5p, hsa-miR-661, hsa-miR-665, hsa-miR-6720-5p, hsa-miR-6736-5p, hsa-miR-6742-3p, hsa-miR-6749-3p, hsa-miR-6776-5p, hsa-miR-6779-5p, hsa-miR-6780a-3p, hsa-miR-6780a-5p, hsa-miR-6785-5p, hsa-miR-6788-5p,
hsa-miR-6791-5p, hsa-miR-6792-3p, hsa-miR-6799-5p, hsa-miR-6807-5p, hsa-miR-6808-5p, hsa-miR-6849-3p, hsa-miR-6861-5p, hsa-miR-6875-3p, hsa-miR-6881-3p, hsa-miR-6882-3p, hsa-miR-6883-5p, hsa-miR-6884-5p, hsa-miR-6892-3p, hsa-miR-6893-5p, hsa-miR-7-1-3p, hsa-miR-7-2-3p, hsa-miR-7106-5p, hsa-miR-7111-3p, hsa-miR-7160-5p, hsa-miR-766-3p, hsa-miR-7703, hsa-miR-7856-5p, hsa-miR-8485, hsa-miR-9-5p, hsa-miR-93-3p,
hsa-miR-93-5p, hsa-miR-940, hsa-miR-942-3p
